ATF3 (activating transcription factor 3)
Homo sapiens, ChEA3 tissue library, pancreas

Content: genes co-expressed with the factor in samples of this tissue

Co-expressed genes (300):
JUN, BTG2, DUSP1, PPP1R3B, RAB11FIP1, NPAS4, LRCH2, GABARAPL1, DRC1, SLC19A2, MARCKS, TEKT2, CSRNP1, TCP11X2, HES1, TLCD4, ZBBX, FOSB, NR4A3, RFX3, PBXIP1, NRXN3, PCDH19, KDM6B, CIMAP3,
BTG1, ANKRD53, GFRA1, DSC2, EGR1, OTUD1, ZNF165, CDH1, H3-3B, TP53INP1, ZNF711, CFAP126, PPP1R15B, MAP3K19, SPAG6, KLF6, IGDCC3, RPRM, GSTA3, DUSP16, TEKT1, KCNT2, CFAP77, MYLIP, SAT1,
PLD3, ELAPOR2, ZBTB10, TIPARP, IGFBP2, NDNF, KCNH6, NEUROD4, SLC18A2, CDO1, CDR2, NEDD4L, TFAP2B, AC096582.8, SESN2, FAM53C, HOXA4, TNFAIP3, EGR3, LRAT, BCAM, PTP4A1, SOWAHB, IFRD1, AFDN,
FEM1C, CLIC6, ANKRD66, RP11-307N16.6, IST1, RHOU, EIF2AK3, PNPLA8, AMY2A, STX12, PNMA3, TMEM151B, TBC1D9, LNX1, CRISPLD1, SEC24A, TEX26, PPP6R2P1, SHROOM2, ERN1, ARID3A, RP5-961K14.1, GAB2, CHGA, GARIN4,
ZNF474, HES5, FAM181A, HS3ST4, PROC, ETS2, CRY2, C17orf107, ATXN7L3B, MSI1, MAF, ZBTB43, FAM219A, HSPB8, F7, ZFAND5, ZDBF2, TMEM47, FRZB, TRIB1, CERS4, AMY2B, GDF3, TJP2, CFAP52,
NEFL, AC023274.6, DSP, BNIP5, F10, CASK, PNLIP, CPA1, HOXB1, GFRA3, HS6ST2, OVGP1, ARX, GPC4, PPP1R2P4, RAD23B, UBXN10, DBX1, SERPINF2, BSDC1, MID1IP1, CDKN1C, GMNC, GP2, CDC50A,
CFAP90, CAPSL, CRY1, FOXA2, STX3, GPR50, ARL5B, C3orf52, HIPK1, USP9X, NACAD, STMN4, CPEB2, SLC67A2, HBP1, DMRT3, TP53BP2, RND1, KLHL24, FAM216B, PCDHB5, ARHGAP42P2, ITIH1, GLB1, FOXJ1,
C2orf69P3, KCNH8, KLK1, UFM1, IRF2BP2, LMX1A, WDR38, DOP1B, RP11-903H12.5, FGF14, CHMP1B, LRIG3, EAF1, PRKG2, CPZ, P2RX4, BRINP2, UBE2H, SOX1, SEZ6L, MFHAS1, MYEF2, HOXA1, CFAP91, CFAP47,
PRSS1, CADM4, JMY, SLC25A25, AC138647.1, RAD1P2, CIMIP2B, ZRANB1, PCDHGB4, PAIP2B, SOX3, KHNYN, CTRL, RP11-40A7.2, ANKRD42, IQUB, TUFT1, APPL2, SPTY2D1, UBL3, IGF2, EFNB3, MANBA, KLF10, MAPK6,
DSG2, FIGNL2, C20orf202, MAOA, HOXD1, RP11-104C4.4, RAPGEF2, MYCL, WEE1, DEFA6, KDM6A, GALNT16, USP53, GATA4, FGF11, LRRC73, JPH3, TRAFD1, UBD, CDS1, SPINT1, RGPD5, TDRP, DENND2A, RBM46,
DDX3X, VTN, IFNLR1, ECE1, DNAH7, MPPED1, BTBD17, PCDHA10, UNC119B, RHOB, RAB33B, CCDC8, PLCL1, MEX3B, KIF1A, FREM2, POU3F4, YAP1P1, PHOX2B, VANGL2, TDH, PCDHGA11, DPP10, WNT6, LL22NC03-24A12.9,
CYB5R1, DYRK2, SUCO, AQP10, PM20D1, FAM171A2, PGM5P4, CTRC, ZDHHC17, SOX21, FHIP1A, C9orf72, AGPAT4, TFPI2, RARB, TENT5A, MYO5B, IER2, ZNF197, ADGRV1, LY6H, BTBD3, CLTRN, AC104131.1, NDFIP2
